# articular cartilage development

Organism: Macaca mulatta
Source: Gene Ontology annotations
Aspect: biological process
Evidence codes: IBA biological aspect of ancestor

The process whose specific outcome is the progression of articular cartilage over time, from its formation to the mature structure.

Genes annotated directly (3):
- EPYC (epiphycan): involved in, IBA
- OGN (osteoglycin): involved in, IBA
- OPTC (opticin): involved in, IBA

Identifier: GO:0061975
Synonyms: articular cartilage of joint development
Parent terms: is a cartilage development
